Organism: Rattus norvegicus
Source: Gene Ontology annotations
Aspect: molecular function
Evidence codes: IEA electronic annotation; ISO sequence orthology; ISS sequence or structural similarity

Genes annotated directly (2):
- Best3 (bestrophin 3): enables, ISO
- P2rx5 (purinergic receptor P2X 5): enables, ISS; IEA; ISO

Shown not to apply (1):
- Best3 : enables, ISO

Further genes annotated to more specific terms (47):
- Ano1 (anoctamin 1)
- Ano10 (anoctamin 10)
- Ano2 (anoctamin 2)
- Ano4 (anoctamin 4)
- Ano5 (anoctamin 5)
- Ano6 (anoctamin 6)
- Ano7 (anoctamin 7)
- Ano8 (anoctamin 8)
- Ano9 (anoctamin 9)
- Aqp6 (aquaporin 6)
- Best1 (bestrophin 1)
- Best4 (bestrophin 4)
- Cftr (CF transmembrane conductance regulator)
- Clca1 (chloride channel accessory 1)
- Clca2 (chloride channel accessory 2)
- Clca4 (chloride channel accessory 4)
- Clca4l (chloride channel calcium activated 4-like)
- Clca5 (chloride channel accessory 5)
- Clns1a (chloride nucleotide-sensitive channel 1A)
- Gabra1 (gamma-aminobutyric acid type A receptor subunit alpha 1)
- Gabra2 (gamma-aminobutyric acid type A receptor subunit alpha 2)
- Gabra3 (gamma-aminobutyric acid type A receptor subunit alpha 3)
- Gabra5 (gamma-aminobutyric acid type A receptor subunit alpha 5)
- Gabra6 (gamma-aminobutyric acid type A receptor subunit alpha6)
- Gabrb1 (gamma-aminobutyric acid type A receptor subunit beta1)
- Gabrb2 (gamma-aminobutyric acid type A receptor subunit beta 2)
- Gabrb3 (gamma-aminobutyric acid type A receptor subunit beta 3)
- Gabrd (gamma-aminobutyric acid type A receptor subunit delta)
- Gabre (gamma-aminobutyric acid type A receptor subunit epsilon)
- Gabrg2 (gamma-aminobutyric acid type A receptor subunit gamma 2)
- Gabrg3 (gamma-aminobutyric acid type A receptor subunit gamma 3)
- Gabrp (gamma-aminobutyric acid type A receptor subunit pi)
- Gabrq (gamma-aminobutyric acid type A receptor subunit theta)
- Gabrr1 (gamma-aminobutyric acid type A receptor subunit rho 1)
- Gabrr2 (gamma-aminobutyric acid type A receptor subunit rho 2)
- Gabrr3 (gamma-aminobutyric acid type A receptor subunit rho3)
- Glra1 (glycine receptor, alpha 1)
- Glra2 (glycine receptor, alpha 2)
- Glra3 (glycine receptor, alpha 3)
- Glra4 (glycine receptor alpha 4)
- Glrb (glycine receptor, beta)
- Pacc1 (proton activated chloride channel 1)
- Slc17a7 (solute carrier family 17 member 7)
- Slc1a7 (solute carrier family 1 member 7)
- Ttyh1 (tweety family member 1)
- Ttyh2 (tweety family member 2)
- Ttyh3 (tweety family member 3)

GO term: ligand-gated monoatomic anion channel activity
Enables the transmembrane transfer of an inorganic anion by a channel that opens when a specific ligand has been bound by the channel complex or one of its constituent parts.
Identifier: GO:0099095
Parent terms: is a monoatomic anion channel activity; is a ligand-gated monoatomic ion channel activity
Child terms with annotated genes: intracellularly calcium-gated chloride channel activity (21); intracellularly ATP-gated chloride channel activity (1); extracellularly glutamate-gated chloride channel activity (2); extracellularly glycine-gated chloride channel activity (5); GABA-gated chloride ion channel activity (17); glycine-gated chloride ion channel activity (2); pH-gated chloride channel activity (2)
